Organism: Homo sapiens
Source: Enrichr library Rare Diseases GeneRIF ARCHS4 Predictions
Set type: genes associated with a disease
Resource: https://www.ncbi.nlm.nih.gov/gene/about-generif

Genes (200):
ABHD2, ABR, ACSL1, AFF1, AFF4, AHNAK, AKAP13, ANKH, AP1G1, ARAP1, ARFGEF2, ARHGAP31, ARHGAP35, ARHGEF11, ARHGEF12, ASAH1, ATP13A3, ATP2A2, ATP6V1B2, ATXN1L, BACH1, BIRC6, BLTP1, BLTP2, CAST,
CD46, CDC42BPB, CEP350, CFLAR, CHST15, CLTC, CPD, CPEB2, CPEB4, CTSS, DDX17, DENND4C, DENND5A, DICER1, DIP2B, DMXL1, DMXL2, DOCK4, DOCK5, DST, DUSP3, DYNC1H1, ECPAS, EFR3A, EP300,
EPG5, ERBIN, FNDC3B, FOSL2, FRY, FYCO1, GAB2, GBF1, GNS, GOLGA3, HDLBP, HECTD1, HECTD4, HERC1, HERC2, HIPK3, HIVEP2, HTT, HUWE1, IGF2R, IL13RA1, IQGAP1, ITGAV, KAT6A, KDM2A,
KDM3B, KDM7A, KIF13A, KLHL21, LAMP1, LAMP2, LHFPL2, LMTK2, LPGAT1, MACF1, MAP3K2, MARF1, MBNL2, MECP2, MED13, MED13L, MEGF9, MITF, MPRIP, MYO5A, MYO9B, NACC2, NCF2, NF1, NFAT5,
NFE2L1, NIBAN1, NOTCH2, NPC1, NR2C2, NUFIP2, NUMA1, OGFRL1, OSBPL8, PACSIN2, PCNX1, PDE4DIP, PDPK1, PER3, PFKFB2, PICALM, PLEKHM2, PLXDC2, PLXNC1, PRUNE2, PSAP, PTPRJ, QPCT, RAB5B, RALGAPB,
RHOQ, RNF169, RREB1, RXRA, SAMD4A, SCARB2, SEC14L1, SEC16A, SECISBP2L, SETD7, SGMS2, SIK3, SIRPA, SLC35F5, SLC6A6, SLK, SMCR8, SMG1, SMURF1, SNX18, SNX30, SORT1, SOS2, SP1, SPAG9,
SPG11, SPOPL, SPTAN1, SPTBN1, SRCAP, STAT2, STRN, STXBP5, SUPT6H, SUSD6, TACC1, TAOK1, TAOK2, TBC1D8, TCF20, TECPR2, TEP1, TGOLN2, TLN1, TLR4, TMEM127, TMEM63B, TNKS2, TNS3, TOM1L2,
TRAK2, TRAPPC10, TRIO, TRIP12, TRRAP, UBR2, UBR3, UBR4, USP12, USP24, USP32, UTRN, VPS13C, VPS13D, WDFY3, WDR26, WDR81, WDTC1, WNK1, WSB2, YPEL2, ZFP91, ZFYVE26, ZNF592, ZSWIM8

Set: Birt-Hogg-Dube syndrome
